Organism: Bos taurus
Source: Gene Ontology annotations
Aspect: biological process
Evidence codes: IBA biological aspect of ancestor

Genes annotated directly (1):
- TK1 (thymidine kinase 1): involved in, IBA

GO term: dTMP salvage
Any process which produces dTMP, deoxyribosylthymine monophosphate (2'-deoxyribosylthymine 5'-phosphate) without de novo synthesis.
Identifier: GO:0036198
Parent terms: is a dTMP biosynthetic process; is a pyrimidine deoxyribonucleotide salvage
